Disease: pontocerebellar hypoplasia type 1E
Species: Drosophila melanogaster
Database: Alliance of Genome Resources disease annotations
Description: A pontocerebellar hypoplasia type 1 characterized by onset shortly after birth of severe hypotonia and respiratory insufficiency with most patients dying within weeks of birth that has material basis in homozygous or compound heterozygous mutation in the SLC25A46 gene on chromosome 5q22.1.
Identifier: DOID:0112330
Synonyms: PCH1E
Parent terms: is a autosomal recessive disease; is a pontocerebellar hypoplasia type 1
Evidence codes: IEA electronic annotation

Associated genes (2):
- Slc25A46a (Solute carrier family 25 member 46a): implicated via orthology, IEA based on SLC25A46 (Hsa)
- Slc25A46b (Solute carrier family 25 member 46b): implicated via orthology, IEA based on SLC25A46 (Hsa)
